Organism: Sus scrofa
Source: Gene Ontology annotations
Aspect: biological process
Evidence codes: IBA biological aspect of ancestor; IEA electronic annotation; ISS sequence or structural similarity

Genes annotated directly (2):
- NRAS (NRAS proto-oncogene, GTPase): involved in, ISS; IBA; IEA
- NTN1 (netrin 1): involved in, ISS

Genes annotated directly: involved in, IEA (7):
CDK2 GRAP CDKN2A GRB2 MAPKAPK5 CDKN1A RB1

Genes annotated directly: involved in, IBA (29):
- A0A287ARP2
- BRAP (BRCA1 associated protein)
- DDX41 (DEAD-box helicase 41)
- DOK1 (docking protein 1)
- DOK2 (docking protein 2)
- ERAS (ES cell expressed Ras)
- HRAS (HRas proto-oncogene, GTPase)
- KSR2 (kinase suppressor of ras 2)
- MRAS (muscle RAS oncogene homolog)
- ODAD3 (outer dynein arm docking complex subunit 3)
- RAF1 (Raf-1 proto-oncogene, serine/threonine kinase)
- RALB (RAS like proto-oncogene B)
- RALGDS (ral guanine nucleotide dissociation stimulator)
- RAPGEF1 (Rap guanine nucleotide exchange factor 1)
- RAPGEF5 (Rap guanine nucleotide exchange factor 5)
- RAPGEF6 (Rap guanine nucleotide exchange factor 6)
- RASGEF1A (RasGEF domain family member 1A)
- RASGEF1C (RasGEF domain family member 1C)
- RASGRF1 (Ras protein specific guanine nucleotide releasing factor 1)
- RASGRF2 (Ras protein specific guanine nucleotide releasing factor 2)
- RASGRP1 (RAS guanyl releasing protein 1)
- RASGRP3 (RAS guanyl releasing protein 3)
- RASGRP4 (RAS guanyl releasing protein 4)
- RERG (RAS like estrogen regulated growth inhibitor)
- RRAS (RAS related)
- RRAS2 (RAS related 2)
- SOS2 (SOS Ras/Rho guanine nucleotide exchange factor 2)
- USP50 (ubiquitin specific peptidase 50)
- USP8 (ubiquitin specific peptidase 8)

Genes annotated directly: involved in, IBA; IEA (5):
- KSR1 (kinase suppressor of ras 1)
- RASSF1 (Ras association domain family member 1)
- RALA (RAS like proto-oncogene A)
- KRAS (KRAS proto-oncogene, GTPase)
- PLCE1 (phospholipase C epsilon 1)

GO term: Ras protein signal transduction
An intracellular signaling cassette in which a small monomeric GTPase of the Ras subfamily relays a signal.
Identifier: GO:0007265
Synonyms: Ras mediated signal transduction
Parent terms: is a small GTPase-mediated signal transduction
